# stn1-ten1 complex

Organism: Homo sapiens
Source: Harmonizome dataset COMPARTMENTS Text-mining Protein Localization Evidence Scores
Set type: cellular component
Association: protein-cellular component associations from automated text-mining of biomedical literature
Measurement: association by text-mining

A nuclear telomere cap complex that is formed by the association of the Stn1 and Ten1 proteins with telomeric DNA; in some species a third protein is present. (Gene Ontology, GO_0070188)

Genes (15):
CTC1 EXO1 TPSG1 PIF1 USP7 RAD50 MRE11 DNA2 STN1 ATRIP TINF2 RPA2 TERT CDK1 ATM
